Gene set: beta-mannosidosis
Species: Homo sapiens
Database: Enrichr library Jensen DISEASES
Set type: genes associated with a disease
Resource: http://diseases.jensenlab.org/

Genes (9):
BCL2 CNP CTBS MAG MAN2B1 MANBA MGAT4C NAGA SERPINB5
